Organism: Homo sapiens
Source: Harmonizome dataset HMDB Metabolites of Enzymes
Set type: metabolite
Association: protein-metabolite associations by manual literature curation
Measurement: association by literature curation

Genes (34):
APOA1, APOA4, APOA5, APOB, APOC3, APOE, CD36, CEL, CES1, CETP, CPT1A, CPT1B, CPT2, DGAT1, DGAT2, LIPA, LIPC, LIPE, LIPF, LIPG, LPL, MGLL, MOGAT1, MOGAT2, MOGAT3,
MTTP, P4HB, PLB1, PNLIP, PNLIPRP1, PNLIPRP2, PNPLA3, PNPLA4, SLC27A1

Gene set: TG(20:4(5Z,8Z,11Z,14Z)/20:3(5Z,8Z,11Z)/22:2(13Z,16Z))
Link: http://www.hmdb.ca/metabolites/HMDB54145
